Organism: Homo sapiens
Source: miEAA, miRTarBase mature

microRNAs (22):
hsa-miR-6130, hsa-miR-3154, hsa-miR-6770-5p, hsa-miR-3179, hsa-miR-4728-5p, hsa-miR-4779, hsa-miR-5703, hsa-miR-6133, hsa-miR-6760-5p, hsa-miR-1206, hsa-miR-6731-5p, hsa-miR-4510, hsa-miR-6878-5p, hsa-miR-4516, hsa-miR-6127, hsa-miR-8085, hsa-miR-3175, hsa-miR-4434, hsa-miR-6873-5p, hsa-miR-26b-5p, hsa-miR-6129, hsa-miR-6853-3p

microRNA set: SAMD14
